Organism: Caenorhabditis elegans
Source: WormEnrichr library GO Molecular Function GeneRIF Predicted zscore
Set type: genes predicted for the term from their co-expression with genes already linked to it

Genes (200):
aakb-1, acs-14, adah-1, amph-1, apm-1, aprt-1, aqp-10, atf-4, B0228.7, B0272.4, B0507.2, B0507.3, B0546.4, bbln-1, C15B12.8, C15H9.9, C17H11.6, C18A11.1, C24A3.4, C39D10.11, C46G7.1, C49A1.10, C49A9.6, cdd-1, ceh-20,
ceh-37, ceh-88, ceh-89, cepr-104.2, cnb-1, cnc-10, copz-1, crb-3, cst-1, ctg-2, cwn-2, cysl-2, cytb-5.1, cytb-5.2, D2021.4, dct-1, dct-18, dhrs-4, dhs-9, dmd-7, dnj-20, ech-8, efn-2, egl-44, elt-3,
emre-1, epg-9, ets-9, F07C3.9, F07H5.4, F10A3.17, F10C1.8, F10D2.8, F11D5.1, F13E6.1, F14B8.6, F16H6.10, F18G5.6, F30A10.9, F39G3.5, F45E1.4, F46E10.2, F48F7.6, F49C12.12, F49E2.2, F54H5.14, F57A8.1, fos-1, gei-15, glam-1,
gmeb-1, gst-42, gtf-2A2, H10E21.1, his-71, hlh-30, hrpa-2, ife-2, iff-2, inso-1, inx-17, K04B12.2, K07F5.15, kgb-1, klo-1, lbp-3, lbp-5, let-522, let-60, lron-3, M03A1.8, M03A8.3, M163.1, mab-31, mak-2,
math-39, math-42, mecr-2, memo-1, mfb-1, mig-2, mob-2, nadk-1, nhj-1, nhr-108, nhr-11, nhr-130, nhr-14, nhr-142, nhr-18, nhr-32, nhr-35, nhr-42, nhr-46, nhr-49, nhr-59, nhr-64, nhr-69, nhr-90, nlt-1,
nrfl-1, odc-1, odd-2, pals-19, pdcd-2, pes-4, pha-4, pmk-3, pmpl-1, pnp-1, pqm-1, pqn-53, puf-9, R04B5.5, R06C1.4, rab-19, ras-1, ras-2, rcan-1, rpl-11.2, rpl-23A.1, rsd-3, rsl-24D1, rtkn-1, saeg-2,
sdpn-1, sec-61.G, sek-1, sfxn-5, sid-5, skr-19, skr-20, slc-25A10, somi-1, spds-1, sph-1, srdf-2.2, sucl-1, sup-1, sup-12, syx-3, T07D3.4, T12B3.3, T19C3.4, T20B3.1, tmbi-4, trx-2, tsp-13, ttr-37, ucr-2.1,
ugt-13, vab-9, vem-1, vha-1, vha-14, vha-17, W02A2.9, W04A4.6, Y102A11A.2, Y22D7AL.15, Y37D8A.16, Y39A1A.3, Y44A6D.3, Y53G8B.1, Y7A5A.2, Y82E9BR.14, ZC190.4, ZC190.5, ZC443.3, zip-12, zip-2, ZK1240.3, ZK185.3, ZK792.1, ztf-13

Gene list: acyl-CoA desaturase activity (GO:0016215)
